Organism: Candida albicans SC5314
Source: Gene Ontology annotations
Aspect: biological process
Evidence codes: IBA biological aspect of ancestor; IDA direct assay; IMP mutant phenotype

Genes annotated directly (4):
- AGM1 (phosphoacetylglucosamine mutase): involved in, IBA
- GFA1 (glutamine--fructose-6-phosphate transaminase (isomerizing)): involved in, IBA
- GNA1 (glucosamine 6-phosphate N-acetyltransferase): acts upstream of or within, IMP PMID:10878139
- UAP1: acts upstream of or within, IDA PMID:9603950 | involved in, IBA

GO term: UDP-N-acetylglucosamine biosynthetic process
The chemical reactions and pathways resulting in the formation of UDP-N-acetylglucosamine, a substance composed of N-acetylglucosamine, a common structural unit of oligosaccharides, in glycosidic linkage with uridine diphosphate.
Identifier: GO:0006048
Synonyms: UDP-GlcNAc biosynthesis; UDP-GlcNAc biosynthetic process; UDP-N-acetylglucosamine anabolism; UDP-N-acetylglucosamine biosynthesis; UDP-N-acetylglucosamine formation; UDP-N-acetylglucosamine synthesis
Parent terms: is a UDP-N-acetylglucosamine metabolic process; is a nucleotide-sugar biosynthetic process; is a amino sugar biosynthetic process
